GO term: ceramide transfer activity
Species: Homo sapiens
Database: Gene Ontology annotations
Description: Removes a ceramide from a membrane or a monolayer lipid particle, transports it through the aqueous phase while protected in a hydrophobic pocket, and brings it to an acceptor membrane or lipid particle.
Identifier: GO:0120017
Synonyms: ceramide carrier activity
Parent terms: is a sphingolipid transfer activity
Child terms with annotated genes: cerebroside transfer activity (2); ceramide 1-phosphate transfer activity (7)
Aspect: molecular function
Evidence codes: EXP inferred from experiment; IBA biological aspect of ancestor; IDA direct assay

Genes annotated directly (1):
- CERT1 (ceramide transporter 1): enables, IDA PMID:14685229; IDA (part of ER to Golgi ceramide transport; occurs in endoplasmic reticulum-trans-Golgi network membrane contact site; has input N-tetradecanoylsphingosine; has output N-tetradecanoylsphingosine) PMID:15596449; IDA (part of ER to Golgi ceramide transport; occurs in endoplasmic reticulum-trans-Golgi network membrane contact site; has input N-hexadecanoylsphingosine; has output N-hexadecanoylsphingosine) PMID:15596449; IDA (part of ER to Golgi ceramide transport; occurs in endoplasmic reticulum-trans-Golgi network membrane contact site; has input N-octadecanoylsphingosine; has output N-octadecanoylsphingosine) PMID:15596449; 4 more

Genes annotated directly: enables, IBA (5):
PHETA2 PHETA1 PLEKHJ1 PLTP PLEKHA3

Further genes annotated to more specific terms (6):
- PLEKHA8 (pleckstrin homology domain containing A8)
- MTTP (microsomal triglyceride transfer protein)
- CPTP (ceramide-1-phosphate transfer protein)
- GLTPD2 (glycolipid transfer protein domain containing 2)
- PLEKHA8P1 (pleckstrin homology domain containing A8 pseudogene 1)
- GLTP (glycolipid transfer protein)
